# forebrain neuroblast division

Organism: Mus musculus
Source: Gene Ontology annotations
Aspect: biological process
Evidence codes: IGI genetic interaction; IMP mutant phenotype

The division of a neuroblast located in the forebrain. Neuroblast division gives rise to at least another neuroblast.

Genes annotated directly (2):
- Aspm (abnormal spindle microtubule assembly): acts upstream of or within, IMP PMID:16798874
- Lef1 (lymphoid enhancer binding factor 1): acts upstream of or within, IGI with Lrp6 (occurs in dentate gyrus) PMID:14715945

Further genes annotated to more specific terms (3):
- Dct (dopachrome tautomerase)
- Fgfr1 (fibroblast growth factor receptor 1)
- Fgfr2 (fibroblast growth factor receptor 2)

Identifier: GO:0021873
Parent terms: is a neuroblast division; part of forebrain generation of neurons
Child terms with annotated genes: ventricular zone neuroblast division (3)
